thrombophilia due to thrombin defect
Rattus norvegicus, Alliance of Genome Resources disease annotations

A thrombophilia characterized by recurrent thrombophilia that has material basis in heterozygous mutation in F2 on chromosome 11p11.2.

Identifier: DOID:0111907
Synonyms: hyperprothrombinemia; prothrombin G20210a thrombophilia; prothrombin-related thrombophilia; prothrombin thrombophilia; THPH1; thrombophilia due to factor 2 defect
Parent terms: is a autosomal dominant disease; is a thrombophilia
Evidence codes: IEA electronic annotation

Associated genes (4):
- Habp2 (hyaluronan binding protein 2): implicated via orthology, IEA based on HABP2 (Hsa)
- F2 (coagulation factor II, thrombin): implicated via orthology, IEA based on F2 (Hsa)
- Mthfr (methylenetetrahydrofolate reductase): implicated via orthology, IEA based on MTHFR (Hsa)
- F13a1 (coagulation factor XIII A1 chain): implicated via orthology, IEA based on F13A1 (Hsa)
